Gene list: SU-DHL-8
Species: Homo sapiens
Database: Enrichr library DepMap WG CRISPR Screens Sanger CellLines 2019
Set type: genes whose CRISPR knockout reduces the fitness of a cancer cell line
Resource: https://depmap.org/

Genes (605):
AASDHPPT, ACIN1, ACLY, ACSL3, ACTB, ACTR1A, ACTR8, ADAT3, ADIPOR2, ADNP, AHCY, AIFM1, AIRIM, AK2, ALG10B, ALG13, AMD1, ANGPTL5, ANKRD11, APEX2, AQP12B, AQP7, ARF6, ARFRP1, ARHGEF35,
ARL8B, ARPC2, ASH2L, ATIC, ATL2, ATP1B3, ATP2B1, ATP5F1B, ATP5MGL, ATP5PB, ATP5PD, ATP5PF, ATP5PO, BAK1, BAP1, BARD1, BAZ2B, BRD2, BRD8, BRIP1, BTAF1, BUD13, CAB39, CAD, CCAR1,
CCDC32, CCDC86, CCND3, CCNF, CCNYL1, CD19, CD79A, CD79B, CDAN1, CDIN1, CDK13, CDK2, CDK4, CDK5RAP3, CDS2, CENPH, CEP44, CEPT1, CFAP20, CFL1, CHCHD3, CHD4, CHKA, CHORDC1, CIAO2A,
CIRSR, CLASRP, CMC2, CNOT1, COA5, COASY, COMMD4, COPS3, COQ2, COQ4, COX10, COX11, COX4I1, COX5B, COX6C, COX7C, CPOX, CRIPTO, CRISP1, CS, CSK, CSTF1, CTAG1B, CTBP1, CTC1,
CTDNEP1, CTPS1, CTU1, CUL1, CWF19L1, CWF19L2, CXCL2, CXXC1, CYB5B, CYB5R4, CYCS, CYP51A1, DARS2, DCPS, DDX3X, DDX51, DDX55, DEFB103B, DEFB104B, DEFB128, DHODH, DHX33, DHX35, DICER1, DLD,
DLST, DNAAF10, DNAAF5, DNAJA1, DNAJC11, DNAJC9, DNLZ, DNMT1, DOCK2, DOHH, DOLK, DPY30, DROSHA, EAPP, EBF1, EBP, EED, EEF1G, EFR3A, EGLN1, EIF2B1, EIF3H, EIF3K, EIF3L, EIF4B,
EIF4E2, EIF4G1, EIF4G2, EIF4H, ELAVL1, ELF2, ELOF1, ELP2, ELP6, EMC2, EMC3, EMC4, EMC7, ENO1, EOLA2, EP300, EP400, ERCC1, ERCC4, ETNK1, EXOC2, EXOC6, EXOSC1, FAAP100, FAM204A,
FAM25A, FAM50A, FAM86C1P, FANCA, FANCB, FANCC, FANCD2, FANCE, FANCF, FANCG, FANCI, FANCL, FANCM, FAR2, FARS2, FBXO11, FDFT1, FDPS, FDX1, FDXR, FECH, FEN1, FH, FLVCR1, FMC1-LUC7L2,
FNTB, FOXO1, FPGS, FXN, GABPB1, GAPDH, GART, GCLC, GCLM, GCSH, GEMIN2, GFM1, GFPT1, GLRX3, GLRX5, GLS, GNB1L, GOT2, GPHRA, GPX4, GSS, GSTA5, GTF2H2, GTF2H3, GTF2H4,
GTF2H5, GTF3C3, GTF3C4, GTF3C5, H2AB1, H2AC20, H2BC21, HCCS, HEATR3, HEMK2, HGS, HMGB1, HNRNPA2B1, HNRNPM, HPR, HSCB, HSD17B12, HSP90B1, HSPD1, HUS1, HUWE1, IBA57, ID3, IDH3A, IDI1,
IL9R, IMPDH2, INO80B, INTS12, INTS5, IPMK, IPPK, IRF4, ISCA1, ISCA2, ISY1-RAB43, ITPK1, KAT5, KCNQ5, KCTD5, KDM1A, KDM8, KDSR, KIF14, KRT86, KRTAP19-7, KRTAP4-7, KRTAP4-8, KRTAP5-3, KRTAP9-6,
LAGE3, LCE5A, LENG8, LIAS, LIG1, LIPT1, LOC729020, LRP8, LRPPRC, LSM10, LSS, LUC7L2, MARS2, MATR3, MAU2, MBNL1, MBTPS1, MBTPS2, MCMBP, MCPH1, MCTS1, ME2, MED12, MED24, MED26,
MED29, METTL3, MFN1, MGAT1, MICOS10, MIOS, MLLT3, MMGT1, MMS19, MOCS3, MORF4L1, MPHOSPH6, MRE11, MRGBP, MRPL12, MRPL17, MRPL21, MRPL27, MRPL28, MRPL43, MRPL44, MRPL45, MRPL50, MRPL57, MRPS23,
MRPS24, MRPS25, MRPS27, MSMO1, MSTO1, MTA2, MTF1, MTHFD1, MVD, MYB, MYH9, NAA25, NACA, NAMPT, NASP, NBAS, NDC1, NDE1, NDOR1, NDRG3, NDUFA13, NDUFAB1, NEK1, NELFA, NFRKB,
NFYB, NHLRC2, NIPBL, NMNAT1, NMT1, NOC4L, NOL11, NOLC1, NOP53, NOP9, NSMCE1, NSMCE2, NSMCE3, NSMCE4A, NXF2, NXF2B, NXT1, OGDH, OIP5, ORC2, ORC5, OSBP, OTUD5, PAF1, PAIP2,
PARL, PARS2, PAX5, PCYT2, PDAP1, PDCD10, PDCD2, PDCD6IP, PDE4DIP, PDSS1, PDZD8, PEDS1, PFAS, PFN1, PGAM1, PGK1, PGS1, PI4KB, PIGY, PIK3CD, PIK3R1, PIK3R4, PITRM1, PNKP, POLR1D,
POLR1E, POMZP3, POT1, POTEG, POU5F1B, PPA2, PPAT, PPCDC, PPCS, PPIE, PPIH, PPOX, PPP1R15B, PPP2CA, PPP2R2A, PPP2R3C, PPP4R2, PPP6C, PPP6R3, PRAMEF11, PRAMEF22, PRDX6, PRMT9, PSG2, PSMD8,
PSTK, PTBP1, PTDSS1, PTEN, PTMS, PTPA, PTPMT1, PTPN7, QRSL1, RAB6A, RAD51D, RAD9A, RCOR1, RER1, RFK, RFWD3, RGPD1, RGPD2, RHOA, RHOH, RNASEH2A, RNASEK, RNF103-CHMP3, RNF4, RNF40,
RPL10, RPL29, RPN2, RPP25L, RRAGA, RSPH10B2, RTCB, RTEL1, RTRAF, RTTN, SARNP, SASS6, SC5D, SCAP, SCLY, SCO2, SDHA, SDHB, SDHD, SEC61B, SEC63, SEL1L, SELENOI, SEPHS2, SEPSECS,
SETDB1, SFSWAP, SH3GL1, SHQ1, SLC16A1, SLC25A19, SLC25A28, SLC33A1, SLC38A2, SLC4A7, SLC52A2, SLC7A1, SLC7A5, SLX4, SMARCA4, SMS, SNRPC, SOD2, SP2, SPRR2G, SREBF2, SRM, SRPRB, SSX1, STIL,
STK11, STN1, STRIP1, SUMO1, SUMO2, SUPT4H1, SVBP, SYK, SYNCRIP, TADA2B, TADA3, TAF13, TAF2, TAF5, TAF5L, TAF6L, TAMM41, TBL1XR1, TBP, TCF3, TCP10L2, TCP10L3, TELO2, TEN1, THAP11,
THG1L, TIMM22, TIMM23, TIMM50, TIPRL, TKT, TMEM258, TOE1, TOMM20, TPI1, TPRKB, TRA2B, TRAIP, TRIM28, TRIM48, TRIM49, TRPM7, TSEN2, TSEN34, TSEN54, TTC4, TTC7A, TTF2, TUBG2, TVP23B,
TXNRD1, UBA3, UBAP2L, UBE2N, UBE2S, UBE2T, ULBP2, UMPS, UQCR10, UQCRC1, UQCRC2, UROD, UROS, USP36, USP7, USP8, UTP23, VARS2, VCX, VEZT, VHL, VMA12, VMA21, VMA22, VPS13D,
VPS16, VPS29, VPS35, VPS37A, VPS41, VRK1, WAC, WDR24, WDR48, WDR59, WDR7, WDR74, WNK1, XPO5, XPR1, XRCC2, XRCC3, XRN1, YARS2, YWHAE, ZC3H18, ZCRB1, ZEB2, ZNF143, ZNF217,
ZNF236, ZNF705D, ZNF98, ZRANB2, ZRSR2
